Organism: Mus musculus
Source: Gene Ontology annotations
Aspect: biological process
Evidence codes: IBA biological aspect of ancestor; IMP mutant phenotype; ISO sequence orthology; ISS sequence or structural similarity

Genes annotated directly (3):
- Chat (choline O-acetyltransferase): acts upstream of or within, IMP PMID:12533614
- F2r (coagulation factor II thrombin receptor): involved in, ISS; ISO
- Gphn (gephyrin): acts upstream of or within, IMP PMID:10531433 | involved in, IBA

GO term: establishment of synaptic specificity at neuromuscular junction
The biological process in which a synapse between a motor neuron and a muscle is initially formed.
Identifier: GO:0007529
Parent terms: is a synapse organization; part of neuromuscular junction development
